Structure: frontal process ectoderm
Species: Mus musculus
Database: Alliance of Genome Resources curated wild-type expression
Identifier: EMAPA:16803
Parent terms: part of frontal process; part of nasal process ectoderm
Aspect: anatomical structure

Genes expressed here (8):
- Cyp26a1 (cytochrome P450, family 26, subfamily a, polypeptide 1): (TS17, RNA in situ) PMID:10354487
- Fgf9 (fibroblast growth factor 9): (TS19, RNA in situ) PMID:11165488
- Cxcr4 (C-X-C motif chemokine receptor 4): (TS17, RNA in situ) PMID:10479460
- Dlx5 (distal-less homeobox 5): (TS17, RNA in situ) PMID:10433912
- Mid2 (midline 2): (TS17, RNA in situ) PMID:26788540
- Wnt4 (WNT family member 4): (TS19, RNA in situ) PMID:18364260
- Fgf8 (fibroblast growth factor 8): (TS19, RNA in situ) PMID:11165488
- Bmp4 (bone morphogenetic protein 4): (TS17, RNA in situ) PMID:1893873
